Organism: Candida parapsilosis CDC317
Source: Gene Ontology annotations
Aspect: cellular component
Evidence codes: IEA electronic annotation

Genes annotated directly: located in, IEA (12):
MYO2, ARP2, ARC15, TPM2, CPAR2_400550, CHC1, DNM1, HOF1, ARC18, CPAR2_214020, CPAR2_104330, CPAR2_400430

GO term: actin cortical patch
An endocytic patch that consists of an actin-containing structure found at the plasma membrane in cells; formed of networks of branched actin filaments that lie just beneath the plasma membrane and assemble, move, and disassemble rapidly. An example of this is the actin cortical patch found in Saccharomyces cerevisiae.
Identifier: GO:0030479
Synonyms: actin patch
Parent terms: is a endocytic patch; part of cortical actin cytoskeleton
